Organism: Homo sapiens
Source: Rat Genome Database disease ontology annotations
Evidence codes: EXP inferred from experiment; IAGP association of genotype and phenotype

Genes annotated directly (1):
- CHSY1 (chondroitin sulfate synthase 1): EXP from CTD; IAGP from ClinVar; IAGP from OMIM; 4 more

Disease: temtamy preaxial brachydactyly syndrome
A syndrome that is characterized by brachydactyly, hyperphalangism of digits, facial dysmorphism, dental anomalies, sensorineural hearing loss, delayed motor and mental development, and growth retardation and has material basis in homozygous mutation in the CHSY1 gene.
Identifier: DOID:0050814
Synonyms: CHSY1-RELATED CONDITION; Preaxial brachydactyly syndrome, Temtamy type; TPBS
Parent terms: is a brachydactyly; is a autosomal recessive disease; is a intellectual disability; is a syndrome; is a Mouth Abnormalities; is a Deafness; is a Tooth Abnormalities
